Phosphate-2 iModulon
Escherichia coli K-12 MG1655, iModulonDB, dataset modulome

Regulator: PhoB
Function: Inorganic phosphate sensing, transport, and production
Category: Phosphate Metabolism
Overlap with the known regulon: precision 75%, recall 45%
Method: independent component analysis of an RNA expression compendium
Expression variance explained: 0.15%

Member genes:
- phoE (b0241): outer membrane porin PhoE [Cell wall/membrane/envelope biogenesis]
- phoA (b0383): alkaline phosphatase [Inorganic ion transport and metabolism]
- psiF (b0384): PsiF family protein [Function unknown]
- dgcC (b0385): diguanylate cyclase DgcC [Signal transduction mechanisms]
- phoH (b1020): ATP-binding protein PhoH [Signal transduction mechanisms]
- yoaI (b1788): protein YoaI
- cpsG (b2048): phosphomannomutase [Nucleotide transport and metabolism]
- cpsB (b2049): mannose-1-phosphate guanylyltransferase [Carbohydrate transport and metabolism]
- ugpQ (b3449): glycerophosphodiester phosphodiesterase [Energy production and conversion]
- ugpC (b3450): sn-glycerol 3-phosphate ABC transporter ATP binding subunit [Inorganic ion transport and metabolism]
- ugpE (b3451): sn-glycerol 3-phosphate ABC transporter membrane subunit UgpE [Carbohydrate transport and metabolism]
- ugpA (b3452): sn-glycerol 3-phosphate ABC transporter membrane subunit UgpA [Carbohydrate transport and metabolism]
- ugpB (b3453): sn-glycerol 3-phosphate ABC transporter periplasmic binding protein [Inorganic ion transport and metabolism]
- waaH (b3615): UDP-glucuronate:LPS(HepIII) glycosyltransferase [Function unknown]
- phnN (b4094): ribose 1,5-bisphosphate phosphokinase [Nucleotide transport and metabolism]
- phnM (b4095): RPnTP hydrolase [Inorganic ion transport and metabolism]
- phnL (b4096): methylphosphonate degradation complex subunit PhnL [Inorganic ion transport and metabolism]
- phnK (b4097): carbon-phosphorus lyase subunit PhnK [Inorganic ion transport and metabolism]
- phnJ (b4098): carbon-phosphorus lyase core complex subunit PhnJ [Coenzyme transport and metabolism]
- phnI (b4099): carbon-phosphorus lyase core complex subunit PhnI [Inorganic ion transport and metabolism]
- phnH (b4100): carbon-phosphorus lyase core complex subunit PhnH [Inorganic ion transport and metabolism]
- phnG (b4101): carbon-phosphorus lyase core complex subunit PhnG [Inorganic ion transport and metabolism]
- phnF (b4102): putative transcriptional regulator PhnF [Transcription]
- phnD (b4105): phosphonate ABC transporter periplasmic binding protein [Inorganic ion transport and metabolism]
- phnC (b4106): phosphonate ABC transporter ATP binding subunit [Inorganic ion transport and metabolism]
- ytfK (b4217): DUF1107 domain-containing protein YtfK [Function unknown]
- icdC (b4519): protein IcdC [Energy production and conversion]
- phnE (b4583): phosphonate ABC transporter membrane subunit [Inorganic ion transport and metabolism]
